# Human papillomavirus type 128 E2 (gene: E2)

Organism: Homo sapiens
Source: Enrichr library Virus-Host PPI P-HIPSTer 2020
Set type: human proteins that interact, or are predicted to interact, with a virus or viral protein
Resource: http://phipster.org/

Genes (94):
- MATR3 (matrin 3)
- HNRNPH2 (heterogeneous nuclear ribonucleoprotein H2)
- CSNK2A1 (casein kinase 2 alpha 1)
- HNRNPA2B1 (heterogeneous nuclear ribonucleoprotein A2/B1)
- SRC (SRC proto-oncogene, non-receptor tyrosine kinase)
- GSK3B (glycogen synthase kinase 3 beta)
- ENAH (ENAH actin regulator)
- CDK2 (cyclin dependent kinase 2)
- HSPA4 (heat shock protein family A (Hsp70) member 4)
- BRDT (bromodomain testis associated)
- CTNNB1 (catenin beta 1)
- EZR (ezrin)
- SRSF10 (serine and arginine rich splicing factor 10)
- EEF2 (eukaryotic translation elongation factor 2)
- EFTUD2 (elongation factor Tu GTP binding domain containing 2)
- YWHAB (tyrosine 3-monooxygenase/tryptophan 5-monooxygenase activation protein beta)
- GRB2 (growth factor receptor bound protein 2)
- SYVN1 (synoviolin 1)
- BRD4 (bromodomain containing 4)
- ARHGEF5 (Rho guanine nucleotide exchange factor 5)
- PABPC4 (poly(A) binding protein cytoplasmic 4)
- WASF1 (WASP family member 1)
- VARS1 (valyl-tRNA synthetase 1)
- ATM (ATM serine/threonine kinase)
- YLPM1 (YLP motif containing 1)
- SRSF2 (serine and arginine rich splicing factor 2)
- HNRNPR (heterogeneous nuclear ribonucleoprotein R)
- YWHAE (tyrosine 3-monooxygenase/tryptophan 5-monooxygenase activation protein epsilon)
- SFN (stratifin)
- EEF1D (eukaryotic translation elongation factor 1 delta)
- LILRB1 (leukocyte immunoglobulin like receptor B1)
- DIAPH1 (diaphanous related formin 1)
- APP (amyloid beta precursor protein)
- NPM1 (nucleophosmin 1)
- PTBP3 (polypyrimidine tract binding protein 3)
- STAT3 (signal transducer and activator of transcription 3)
- MARCKS (myristoylated alanine rich protein kinase C substrate)
- YWHAZ (tyrosine 3-monooxygenase/tryptophan 5-monooxygenase activation protein zeta)
- KAT2B (lysine acetyltransferase 2B)
- FN1 (fibronectin 1)
- TRMT2A (tRNA methyltransferase 2A)
- FASLG (Fas ligand)
- SFPQ (splicing factor proline and glutamine rich)
- BAG3 (BAG cochaperone 3)
- RBMX (RNA binding motif protein X-linked)
- PDE4D (phosphodiesterase 4D)
- FMNL1 (formin like 1)
- CD8A (CD8 subunit alpha)
- RPS20 (ribosomal protein S20)
- B2M (beta-2-microglobulin)
- PCNA (proliferating cell nuclear antigen)
- PABPC1 (poly(A) binding protein cytoplasmic 1)
- PFAS (phosphoribosylformylglycinamidine synthase)
- SRPK2 (SRSF protein kinase 2)
- SPEN (spen family transcriptional repressor)
- HNRNPK (heterogeneous nuclear ribonucleoprotein K)
- RBM39 (RNA binding motif protein 39)
- TRIB3 (tribbles pseudokinase 3)
- ARHGEF4 (Rho guanine nucleotide exchange factor 4)
- RBM25 (RNA binding motif protein 25)
- TIAL1 (TIA1 cytotoxic granule associated RNA binding protein like 1)
- HNRNPA1 (heterogeneous nuclear ribonucleoprotein A1)
- TARS1 (threonyl-tRNA synthetase 1)
- TTN (titin)
- STAT1 (signal transducer and activator of transcription 1)
- HNRNPA3 (heterogeneous nuclear ribonucleoprotein A3)
- NONO (non-POU domain containing octamer binding)
- U2AF2 (U2 small nuclear RNA auxiliary factor 2)
- YWHAG (tyrosine 3-monooxygenase/tryptophan 5-monooxygenase activation protein gamma)
- EIF3G (eukaryotic translation initiation factor 3 subunit G)
- ARHGEF11 (Rho guanine nucleotide exchange factor 11)
- BAG6 (BAG cochaperone 6)
- HSP90AA1 (heat shock protein 90 alpha family class A member 1)
- BRCA1 (BRCA1 DNA repair associated)
- YWHAH (tyrosine 3-monooxygenase/tryptophan 5-monooxygenase activation protein eta)
- RNF111 (ring finger protein 111)
- LRRK2 (leucine rich repeat kinase 2)
- TP53 (tumor protein p53)
- EVL (Enah/Vasp-like)
- EIF3B (eukaryotic translation initiation factor 3 subunit B)
- TRIM28 (tripartite motif containing 28)
- HNRNPA0 (heterogeneous nuclear ribonucleoprotein A0)
- SRSF3 (serine and arginine rich splicing factor 3)
- EP300 (EP300 lysine acetyltransferase)
- ERBB2 (erb-b2 receptor tyrosine kinase 2)
- PTBP1 (polypyrimidine tract binding protein 1)
- ELAVL1 (ELAV like RNA binding protein 1)
- SYNCRIP (synaptotagmin binding cytoplasmic RNA interacting protein)
- NUCLEOLIN (nucleolin multifunctional protein)
- PUF60 (poly(U) binding splicing factor 60)
- VCAM1 (vascular cell adhesion molecule 1)
- YWHAQ (tyrosine 3-monooxygenase/tryptophan 5-monooxygenase activation protein theta)
- EWSR1 (EWS RNA binding protein 1)
- DAAM1 (dishevelled associated activator of morphogenesis 1)
